# abnormal microtubule cytoskeleton organization during vegetative growth

Organism: Schizosaccharomyces pombe
Source: PomBase single-locus phenotype annotations

A phenotype that affects the organization of the microtubule cytoskeleton in the vegetative growth phase of the life cycle. Microtubule cytoskeleton organization is a cellular process that results in the assembly, arrangement of constituent parts, or disassembly of cytoskeletal structures comprising microtubules and their associated proteins.

Genes whose perturbation gives this phenotype (8):
- alp4 (gamma tubulin complex GCP2 subunit Alp4): alp4-C(566-784) (partial_amino_acid_deletion, Overexpression, microscopy) PMID:16611238
- alp7 (kinetochore-associated protein Alp7): alp7-RARA (amino_acid_mutation, Not assayed or wild type, microscopy) PMID:17476213; mia1-MutNES4 (amino_acid_mutation, microscopy) PMID:19606211
- pfd1 (prefoldin subunit 1): pfd1delta (deletion, microscopy) PMID:33137104
- rae1 (nucleoporin Rae1): rae1-1 (amino_acid_mutation, Not assayed or wild type, microscopy) PMID:7706287
- pfd3 (prefoldin subunit Pfd3): pfd3delta (deletion, microscopy) PMID:33137104
- mod21 (gamma tubulin complex GCP5 subunit Mod21): mod21delta (deletion, microscopy) PMID:17021256
- moe1 (translation initiation factor eIF3d): moe1delta (deletion, microscopy) PMID:9892665
- gfh1 (gamma tubulin complex GCP4 subunit Gfh1): gfh1delta (deletion, microscopy) PMID:17021256

Further genes annotated to more specific terms (54):
alp14 alp16 amo1 apq12 arp1 ase1 ask1 asp1 atb2 csi1 csi2 cut11 cut12 cut7 cyk3 dam1 dhc1 dis1 dma1 dnm1 fzo1 gtb1 imp1 jnm1 klp2
klp5 klp6 klp8 les1 mal3 mcp1 mis19 mmb1 mor2 mto1 mto2 mug5 mzt1 nda3 nem1 pcp1 peg1 pim1 pka1 plo1 rgf1 rqc2 rsp1 sad1 sds23
tbf1 tea2 tip1 tts1

Identifier: FYPO:0001350
Synonyms: abnormal microtubule cytoskeleton organisation during vegetative growth; microtubule cytoskeleton defects during vegetative growth
Parent terms: is a abnormal microtubule cytoskeleton organization; is a abnormal cytoskeleton organization during vegetative growth
Child terms with annotated genes: abnormal mitotic spindle assembly (18); abnormal microtubule dynamics during vegetative growth (31); decreased microtubule polymerization or depolymerization (4); increased microtubule dwell time at cell tip (4); abnormal mitotic spindle disassembly (5); abnormal post-anaphase microtubule array organization (1); cytoplasmic microtubule formation from nuclear microtubules (1); abnormal eMTOC assembly (3); abnormal microtubule nucleation during vegetative growth (11); decreased microtubule dwell time at cell tip (2); abnormal iMTOC assembly (1); abolished eMTOC disassembly (1)
